Organism: Homo sapiens
Source: CellMarker 2.0
Tissue: Brain
Condition: normal

Marker genes (1):
- PTPRC (protein tyrosine phosphatase receptor type C): experiment (PMID 35016005)

Cell type: Leukocyte, Brain
Cell Ontology: CL:0000738
Papers: Quiescent human glioblastoma cancer stem cells drive tumor initiation, expansion, and recurrence following chemotherapy. Developmental cell 2022 (PMID 35016005)
